Set: zyg-8
Species: Caenorhabditis elegans
Database: WormEnrichr library PPI Hubs BioGRID 2018
Set type: interaction partners of the named gene

Genes (38):
- rsp-8 (RNA-binding protein;RRM domain-containing protein)
- ola-1 (Obg-like ATPase 1)
- sas-5 (Spindle assembly abnormal protein 5)
- rpn-3 (26S proteasome non-ATPase regulatory subunit 3)
- F55D12.2 (CRAL-TRIO domain-containing protein)
- pdi-3 (Protein disulfide-isomerase)
- ebp-3 (EB1 C-terminal domain-containing protein)
- lin-41 (Protein lin-41)
- abu-11 (Activated in Blocked Unfolded protein response)
- hmg-1.1 (HMG box domain-containing protein)
- ccep-135 (uncharacterized protein)
- par-5 (14-3-3 domain-containing protein;14-3-3-like protein 1)
- T02C5.1 (TNFR-Cys domain-containing protein)
- tct-1 (Translationally-controlled tumor protein homolog)
- gpd-1 (Glyceraldehyde-3-phosphate dehydrogenase 1)
- atn-1 (Alpha-actinin, sarcomeric)
- mig-5 (Segment polarity protein dishevelled homolog mig-5)
- Y57A10A.24 (EB domain-containing protein)
- kle-2 (Condensin-2 complex subunit kle-2)
- zipt-7.2 (Zinc transporter zipt-7.2)
- chtb-1 (Chitin binding domain (ChtBD2) containing chtb-1)
- pat-12 (Protein pat-12)
- F30H5.3 (BPTI/Kunitz inhibitor domain-containing protein)
- oaz-1 (Ornithine decarboxylase antizyme)
- athp-1 (PHD-type domain-containing protein)
- fbl-1 (Fibulin-1)
- B0336.7 (THAP-type domain-containing protein)
- btbd-10 (BTB domain-containing protein)
- ndub-10 (NADH dehydrogenase)
- hmgr-1 (3-hydroxy-3-methylglutaryl coenzyme A reductase)
- R06F6.8 (Guanine nucleotide exchange factor subunit R06F6.8)
- pdr-1 (E3 ubiquitin-protein ligase parkin;RBR-type E3 ubiquitin transferase;Ubiquitin-like domain-containing protein)
- ifa-1 (Intermediate filament protein A;Intermediate filament protein ifa-1)
- glp-1 (glp-1/Notch intracellular domain)
- T21B6.3 (Apple domain-containing protein)
- tald-1 (Transaldolase)
- lmn-1 (Lamin-1)
- rps-8 (Small ribosomal subunit protein eS8)
